Organism: Homo sapiens
Source: miEAA, miRPathDB Reactome mature

microRNAs (13):
- hsa-miR-1297
- hsa-miR-135b-5p
- hsa-miR-3138
- hsa-miR-346
- hsa-miR-34c-3p
- hsa-miR-3977
- hsa-miR-410-3p
- hsa-miR-4272
- hsa-miR-4465
- hsa-miR-5010-3p
- hsa-miR-6505-5p
- hsa-miR-6510-5p
- hsa-miR-8068

microRNA set: S37 mutants of beta-catenin aren't phosphorylated
